Therapeutic Target Database, successful target

Drugs by highest clinical status
Approved: Cipaglucosidase alfa
Approved in EU: Cipaglucosidase alfa
Phase 3: Anamorelin (modulator); Deoxynojirimycin (inhibitor)
Phase 1/2: Maltose (inhibitor)
Phase 1: AAV2/8-LSPhGAA
Investigative: 4,6-Dideoxyglucose (inhibitor); Tendamistat (inhibitor); 6-Deoxy-Alpha-D-Glucose (inhibitor); POP-1 (modulator); JBP-1 (modulator); Beta-D-Glucose (inhibitor); Double Oxidized Cysteine (inhibitor); Nicotinamide-Adenine-Dinucleotide (inhibitor)

Function: Breaks down starch and disaccharides to glucose.
Synonyms: Maltase-glucoamylase; Maltase; Glucosidosucrase; Glucosidoinvertase; Glucoinvertase; Alpha-glucoside hydrolase; Alpha-glucopyranosidase; Alpha-D-glucoside glucohydrolase; Alpha-D-glucosidase; Alpha-1;4-glucosidase
Gene: GAA; GANAB; GANC
Target: Alpha-glucosidase (GLA)
